Organism: Bos taurus
Source: Gene Ontology annotations
Aspect: molecular function
Evidence codes: IEA electronic annotation

Genes annotated directly: enables, IEA (5):
LRP6, SLC22A2, SLC17A3, ABCG1, ABCC2

GO term: toxin transmembrane transporter activity
Enables the transfer of a toxin from one side of a membrane to the other. A toxin is a poisonous compound (typically a protein) that is produced by cells or organisms and that can cause disease when introduced into the body or tissues of an organism.
Identifier: GO:0019534
Parent terms: is a transmembrane transporter activity
